Life stage: 112 min post first-cleavage Ce
Species: Caenorhabditis elegans
Database: WormBase development annotations
Description: The time period encompassing the 112nd minute post first cleavage at 20 Centigrade with respect to Sulston's lineage tree.
Identifier: WBls:0000223
Parent terms: is a occurrent; is a C. elegans life stage occurring during gastrulation; part of gastrulating embryo Ce

Genes expressed at this stage: WBPaper00040986 (22):
his-72 egl-27 end-3 hlh-26 tbx-11 med-2 tbx-8 sdz-38 nhr-2 pes-1 hsp-3 hnd-1 F38C2.7 ref-1 pal-1 hmg-11 lsy-27 tbx-38 aptf-4 B0310.2 hlh-1 sdz-28
